GO term: lipoprotein metabolic process
Species: Canis lupus familiaris
Database: Gene Ontology annotations
Description: The chemical reactions and pathways involving any conjugated, water-soluble protein in which the covalently attached nonprotein group consists of a lipid or lipids.
Identifier: GO:0042157
Synonyms: lipoprotein metabolism
Parent terms: is a protein metabolic process
Child terms with annotated genes: lipoprotein biosynthetic process (3); lipoprotein catabolic process (1); lipoprotein modification (1)
Aspect: biological process
Evidence codes: IBA biological aspect of ancestor; IEA electronic annotation

Genes annotated directly (2):
- MTTP (microsomal triglyceride transfer protein): involved in, IBA; IEA
- OLR1 (oxidized low density lipoprotein receptor 1): involved in, IBA; IEA

Genes annotated directly: involved in, IEA (11):
APOA1, APOA2, APOA4, APOA5, APOC1, APOC3, APOE, APOL5, APOL6, APOLD1, LOC102156332

Further genes annotated to more specific terms (4):
APOC2, GLUL, SAMD1, ZDHHC8
